leukoencephalopathy with vanishing white matter 3
Mus musculus, Alliance of Genome Resources disease annotations

A leukoencephalopathy with vanishing white matter that has material basis in homozygous or compound heterozygous mutation in the EIF2B3 gene on chromosome 1p34.

Identifier: DOID:0070372
Synonyms: EIF2B3-RELATED CONDITION; VWM3
Parent terms: is a leukoencephalopathy with vanishing white matter
Evidence codes: IEA electronic annotation

Associated genes (1):
- Eif2b3 (eukaryotic translation initiation factor 2B, subunit 3): implicated via orthology, IEA based on EIF2B3 (Hsa)
